# GSC2 (goosecoid homeobox 2)

Organism: Homo sapiens
Source: ChEA3 tissue library, prostate
Content: genes co-expressed with the factor in samples of this tissue

Co-expressed genes (300):
SNX33P1, ANKRD63, GATA4, TKTL1, DMRT1, MMD2, NR5A1, BOD1L2, SYCN, CST9L, DEFB123, MAGEB1, PRM1, NXF3, PRM2, H2BC1, DEFB119, TRPC5OS, SSTR3, DPEP1, TKTL2, FATE1, H2AC1, PRND, EPPIN-WFDC6,
TUBA3C, TBX22, PHF24, OOSP2, DDX4, SERPINA5, SMCP, RTL9, FAM236A, AKAP4, TMEM229A, DCAF8L2, HDGFL1, HSD17B3, SUSD3, ACTL9, ACTL7B, APOA1, H2BC2P, DHH, CLEC12B, SPATA8, ZNRF4, LLNLF-136C3.1, IRGC,
DCAF12L1, WFDC6, REEP1, ACTRT2, CHST3, HSF5, H3-4, ACE2, KIAA1210, TCEAL6, INHA, UTS2R, SOHLH1, CETN1, RNF17, VSIG1, SUPT20HL2, SOX3, GATA5, CT47A6, TNP1, UTF1, CT47A1, CCDC42, PASD1,
H4C6, ILDR2, CHPF, LAMC3, ISYNA1, MYO7A, DHCR7, H1-6, RP1-85D24.1, NKX2-8, LUZP4, C16orf82, MAGEB16, WT1, RP11-178C3.8, MBNL3, HMGN1P9, CYP26B1, GPC5, GLUD2, RP11-679I18.4, DCAF4L2, ECEL1P3, ANHX, RIMS4,
NPTX2, CCDC92B, YBX2P1, HCN4, TOR4A, AQP5, GSTA2, MAGEB3, ACO1, NANOS2, DUSP15, BSG, GAS2L1, PHF7, RP11-736N17.11, ANKRD7, ACTL7A, RARRES2P2, SLC52A3, FBXO47, C18orf63, ITPKA, MED15P4, UBTD1, KIFC3,
AC009238.8, KEL, AL050303.12, CH507-216K13.1, AGRN, IGHVII-53-1, TCEAL5, MRO, RNASE1, VENTXP3, CELSR2, BCAN, TEKTIP1, MVD, CTD-2319I12.3, NDRG4, DPY19L2P5, RP4-775C13.2, REEP6, LINC01556, FBXL19, RP11-472G23.3, ESPN, TPGS1, AP2A1,
TGIF2LY, PRPS2, SLC2A6, LSS, LYZL6, LSR, TSPY17P, SIRT6, PLXNC1, HSBP1P2, RP11-478L17.1, AC026954.6, CAND2, PRKAR1B, AC003005.4, RP1-85D24.3, ZNF444P1, CXorf51B, RBM42, NDUFS5P4, CDH23, BUB1B-PAK6, TMEM132A, CCDC71L, CDKN2A,
LELP1, RP11-328P23.2, F8A2, SLC16A13, CT47B1, NKX2-1, C19orf84, MAP3K10, LRFN4, KCNK13, WIPF3, MELTF, MLNR, PLCD1, GCNT1P4, CALB2, CNN2P11, GPM6BP1, GPM6BP2, POLRMT, RP11-32D4.1, GJD3, RP11-162O12.1, RP11-178L8.4, QSOX1,
AC138028.1, PPP1R2C, ALDH16A1, FTHL17, SPO11, PLEKHH3, KRTAP17-1, CHRNA4, DVL2, IGLL4P, RP11-494O16.3, PLEKHG4, FBLN2, RP5-862P8.2, GPRC5B, FPGS, MKRN6P, RP11-382F24.1, KRTAP2-4, MMP15, DNM1P24, CARD19, BCAR1, CTSLP1, ABHD17A,
LRRC3C, RP11-758B24.1, MEX3B, MMP17, MAGEB4, AC079907.1, TAF7L, RP11-460N20.3, FDPS, FSCN1, FOXR1, SCAF1, LYZL1, BCKDHA, MICF, SPNS3, PRAMEF27, EFHD2, GGN, SORT1, PKM, PAK6, MSLNL, IKBKGP1, CBARP,
PTGDS, BAG6, RP11-280K24.6, INF2, POLR2LP1, DPP9, RP11-370I10.4, CDC34, ARHGAP45, CRYGC, SEPTIN14P21, POM121L12, MAP1S, FAM187B, SHKBP1, DPEP3, DCAF4L1, G6PD, OTOP3, PIAS4, RP11-408E5.4, ISCA1P4, CPNE5, ABHD15, SLC12A7,
BORCS6, PLPP4, FAM133A, ERBB4, GALNT2, DAPK3, SCX, CHODL, SNTA1, VAT1, PSORS1C2, H2AB1, FMNL1, ZPBP, DCTN1, RP11-371E8.2, CRIP1P3, MYH9, CEBPB, RP11-746P2.5, AE000660.21, CRYAA, HMGA1P5, ADAD1, PTCHD3P3
